microRNA set: IFIT1
Species: Homo sapiens
Database: miEAA, NPInter mature

microRNAs (21):
- hsa-miR-549a-3p
- hsa-miR-329-3p
- hsa-miR-128-3p
- hsa-miR-498-5p
- hsa-miR-4272
- hsa-miR-4275
- hsa-miR-186-3p
- hsa-miR-1257
- hsa-miR-10b-3p
- hsa-miR-374a-3p
- hsa-miR-653-5p
- hsa-miR-499a-3p
- hsa-miR-4276
- hsa-miR-130b-3p
- hsa-miR-362-3p
- hsa-miR-4330
- hsa-miR-582-3p
- hsa-miR-487a-3p
- hsa-miR-603
- hsa-miR-19b-1-5p
- hsa-miR-656-3p
